nucleotide metabolic process (GO:0009117)
Mus musculus, miEAA, GO Annotations indirect mature

microRNAs (1):
mmu-miR-3062-5p
